# hereditary spastic paraplegia 39

Organism: Xenopus laevis
Source: Alliance of Genome Resources disease annotations
Evidence codes: IEA electronic annotation

A hereditary spastic paraplegia that has material basis in mutation in the PNPLA6 gene on chromosome 19p13.

Associated genes (2):
- pnpla6.L (patatin like phospholipase domain containing 6 L homeolog): implicated via orthology, IEA based on PNPLA6 (Hsa)
- pnpla6.S (patatin like phospholipase domain containing 6 S homeolog): implicated via orthology, IEA based on PNPLA6 (Hsa)

Identifier: DOID:0110790
Synonyms: autosomal recessive spastic paraplegia 39; autosomal recessive spastic paraplegia type 39; NTEMND; NTE-related motor neuron disorder; spastic paraplegia 39; spastic paraplegia due to neuropathy target esterase mutation
Parent terms: is a autosomal recessive disease; is a hereditary spastic paraplegia
